Organism: Homo sapiens
Source: Enrichr library Cancer Cell Line Encyclopedia
Set type: genes highly expressed in a cancer cell line relative to other lines
Resource: https://portals.broadinstitute.org/ccle/home

Genes (395):
SEPTIN3, ABAT, ABCC8, ABLIM2, ACTL6B, ACVR1C, ADGRB3, ADGRL3, ADGRV1, AGPAT5, AHI1-DT, AIRIM, AK9, AMER2, AMPH, ANGPT2, ANKRD18A, ANKRD36BP2, ARID4A, ARK2C, ASCL1, ASTN1, ATCAY, ATP4B, ATP8A2,
ATRNL1, B3GAT1, BARX1, BASP1-AS1, BHLHE22, C14orf39, C1QTNF4, C6orf118, CA4, CABP7, CACNA1A, CACNA1B, CACNA1E, CACNG2, CADM2, CADPS, CASD1, CCDC102B, CCDC177, CCDC181, CCDC30, CCDC34, CCL27, CDH12, CDH7,
CDK5R2, CDKN2B-AS1, CELF4, CELF5, CFAP43, CFAP70, CHODL, CNPY1, CNTLN, CNTNAP5, CPEB3, CRB1, CRIP3, CRISP2, CROCCP3, CRYBA2, CSMD2, CSMD3, CSTF3, CXXC4, CYP2C8, CYYR1, DCD, DCHS1, DCX,
DDC, DDX25, DEUP1, DGKB, DICER1-AS1, DIRAS2, DIRAS3, DLL1, DLX6, DNAJC6, DPP6, DSCAM, DSCAML1, DSPP, DUSP26, ELAVL1, ELAVL3, ELAVL4, ENHO, ENPP7, ERC2, ERICH5, ESRRG, FBXO15, FBXW4P1,
FGF14, FGF9, FLJ22184, FLJ43390, FLRT1, FNDC5, FREM2, FRY-AS1, FUT9, GABRB3, GAD2, GADD45G, GARIN4, GLB1L3, GNAO1, GNAZ, GNG4, GNRH1, GPC5, GPRASP1, GREB1, GRIA1, GRK4, GRP, GTF2H5,
H1-5, HCN3, HDAC9, HEPACAM2, HFM1, HMX2, HNRNPR, HOXB5, HOXB8, HOXD10, HPCA, IGSF11-AS1, IGSF9B, INSM1, INSYN2A, ISL1, JAKMIP1, JHY, KALRN, KBTBD12, KCNA1, KCNA4, KCNB2, KCNC1, KCND2,
KCNH5, KCNJ12, KCNJ6, KCNMB2, KCNT2, KDM1B, KIF19, KLHDC8A, KLHL1, KRT24, KSR2, LDB3, LHFPL3, LHX8, LILRA4, LINC00515, LINC00588, LINC01122, LMO3, LOC100128288, LOC100128590, LOC100128977, LOC100129617, LOC100129794, LOC100271722,
LOC100287015, LOC100505697, LOC100505725, LOC100505773, LOC100506083, LOC100506245, LOC100506425, LOC100506553, LOC100506629, LOC100506642, LOC100506730, LOC100506827, LOC100507321, LOC100507322, LOC100507332, LOC100507353, LOC100507419, LOC100507560, LOC100652791, LOC100652798, LOC100652860, LOC100652972, LOC145837, LOC147670, LOC158572,
LOC283481, LOC283588, LOC283731, LOC338739, LOC388780, LOC400604, LOC400940, LOC401431, LOC728052, LOH12CR2, LRCH2, LRFN5, LRRC4C, LRRTM2, LSAMP, LY6H, MAGEC1, MAML3, MAP6, MAPT, MATCAP2, MCF2L2, MEAF6, MEGF11, MEIOB,
MEOX2, MIAT, MICAL2, MIR7-3HG, MMP26, MRAP2, MS4A8, MTCL3, MTURN, MYO3A, MZT1, NALF1, NCAN, NDST4, NEB, NECAB1, NELL1, NEUROD1, NEXMIF, NKAIN2, NKAIN3, NOL4, NOVA1, NOX3, NPPA,
NPTX1, NR0B2, NRXN1, NSG1, PAK3, PAK5, PAXBP1-AS1, PCDH17, PCDH8, PCDHB9, PCP4, PCSK1, PCSK2, PDIK1L, PER3, PEX5L, PKD2L1, PLPPR1, PLPPR4, POU4F1, PPDPFL, PPFIA2, PPIE, PPIEL, PPP1R17,
PPP1R3E, PRDM13, PRL, PRPF39, PRR18, PRRG3, PURG, RAB9B, RALYL, RAPGEF4, RBFOX1, RBM26-AS1, RELN, RGS22, RHBDL3, RIMBP2, RIMKLA, RIPPLY3, RIT2, RMST, RNF183, RPL3L, RSPH4A, RTL5, RTN1,
RUNDC3B, RUNX1T1, SALL3, SCG3, SCGN, SCIN, SCN2A, SCN3A, SCN3B, SDCCAG8, SEMA6D, SETBP1, SEZ6L, SFTA3, SH3GL2, SHD, SHISA8, SIAH3, SIX3, SLC17A8, SLC18A1, SLC25A53, SLC32A1, SLC35D3, SLC7A14,
SLITRK4, SMCR5, SMOC2, SNAP91, SNCAIP, SNORD8, SOX1, SOX11, SP8, SPAG8, SPHKAP, SRL, ST18, ST8SIA3, ST8SIA5, STXBP5L, SV2B, SYNGR4, SYT13, SYT4, TAGLN3, TARDBP, TAS2R10, TBC1D24, TCEAL2,
TFF3, THAP2, THAP5, TIGD4, TMEM121B, TMEM132D, TMEM163, TMEM169, TMEM178A, TMEM31, TMEM74, TRAF3IP2-AS1, TRIM9, TRIT1, TRPM8, TSHZ2, UBE2QL1, UMODL1, UNC79, UNC80, USP27X, VCF2, VWDE, WDFY3-AS2, WDR17,
WNK3, WNT8A, XKR6, ZACN, ZBTB8B, ZC3H6, ZDHHC15, ZDHHC22, ZFR2, ZMAT1, ZMAT4, ZNF3, ZNF334, ZNF396, ZNF407, ZNF620, ZNF709, ZNF713, ZNF785, ZSWIM5

Gene list: NCIH1092 LUNG
